Organism: Pseudomonas aeruginosa PAO1
Source: Gene Ontology annotations
Aspect: molecular function
Evidence codes: IBA biological aspect of ancestor

Genes annotated directly (1):
- PA0241 (major facilitator superfamily transporter): enables, IBA

GO term: hexuronate transmembrane transporter activity
Enables the transfer of hexuronates from one side of a membrane to the other. A hexuronate is any monocarboxylic acid derived from a hexose by oxidation of C-6.
Identifier: GO:0015134
Synonyms: hexuronide transmembrane transporter activity
Parent terms: is a monosaccharide transmembrane transporter activity; is a carboxylic acid transmembrane transporter activity
